Organism: Homo sapiens
Source: miEAA, NPInter mature

microRNAs (5):
hsa-miR-141-3p hsa-miR-200a-5p hsa-miR-326 hsa-miR-330-3p hsa-miR-371a-3p

microRNA set: TTLL3
